Organism: Canis lupus familiaris
Source: Gene Ontology annotations
Aspect: molecular function
Evidence codes: IEA electronic annotation

Genes annotated directly (1):
- GCNT3 (glucosaminyl (N-acetyl) transferase 3, mucin type): enables, IEA

GO term: acetylgalactosaminyl-O-glycosyl-glycoprotein beta-1,6-N-acetylglucosaminyltransferase activity
Catalysis of the reaction: N-acetyl-beta-D-glucosaminyl-1,3-N-acetyl-D-galactosaminyl-R + UDP-N-acetyl-D-glucosamine = N-acetyl-beta-D-glucosaminyl-1,6-(N-acetyl-beta-D-glucosaminyl-1,3)-N-acetyl-D-galactosaminyl-R + UDP.
Identifier: GO:0047225
Parent terms: is a acetylglucosaminyltransferase activity; is a catalytic activity, acting on a glycoprotein
